GABRG1
Homo sapiens, miEAA, miRTarBase mature

microRNAs (17):
hsa-miR-4264, hsa-let-7a-3p, hsa-miR-190a-3p, hsa-miR-98-3p, hsa-miR-5011-5p, hsa-miR-4789-5p, hsa-miR-654-3p, hsa-miR-1185-1-3p, hsa-let-7b-3p, hsa-miR-5580-3p, hsa-let-7f-2-3p, hsa-miR-4797-3p, hsa-let-7f-1-3p, hsa-miR-3924, hsa-miR-1185-2-3p, hsa-miR-297, hsa-miR-567
